GO term: glycerophosphodiester phosphodiesterase activity
Species: Homo sapiens
Database: Gene Ontology annotations
Description: Catalysis of the reaction: a glycerophosphodiester + H2O = an alcohol + sn-glycerol 3-phosphate.
Identifier: GO:0008889
Parent terms: is a phosphoric diester hydrolase activity
Aspect: molecular function
Evidence codes: IBA biological aspect of ancestor; IEA electronic annotation; ISS sequence or structural similarity; TAS traceable author statement

Genes annotated directly (5):
- ENPP6 (ectonucleotide pyrophosphatase/phosphodiesterase 6): enables, IBA; IEA
- GDE1 (glycerophosphodiester phosphodiesterase 1): enables, TAS PMID:10760272; ISS; IBA; IEA
- GDPD2 (glycerophosphodiester phosphodiesterase domain containing 2): enables, IBA
- GDPD4 (glycerophosphodiester phosphodiesterase domain containing 4): enables, IBA
- GDPD5 (glycerophosphodiester phosphodiesterase domain containing 5): enables, IBA
